Cell type: Ionocyte, Airway
Species: Homo sapiens
Database: CellMarker 2.0
Cell Ontology: CL:0005006
Papers: Longitudinal profiling of respiratory and systemic immune responses reveals myeloid cell-driven lung inflammation in severe COVID-19. Immunity 2021 (PMID 33765436)
Tissue: Airway
Condition: normal

Marker genes (1):
- CFTR (CF transmembrane conductance regulator): experiment (PMID 33765436)
